Congenital Dysfibrinogenemia
Rattus norvegicus, Rat Genome Database disease ontology annotations

A hereditary, usually autosomal dominant disorder that affects the quality of circulating FIBRINOGEN. About half of patients are asymptomatic, and half have an increased tendency for bleeding, THROMBOSIS, or both.

Identifier: DOID:9003464
Synonyms: FAMILIAL DYSFIBRINOGENEMIA
Parent terms: is a congenital afibrinogenemia
Evidence codes: ISO sequence orthology

Genes annotated directly (3):
- Fga (fibrinogen alpha chain): ISO from CTD; ISO from OMIM; ISO from ClinVar PMID:10825402; 1 more
- Fgb (fibrinogen beta chain): ISO from CTD; ISO from OMIM; ISO PMID:12511408; 3 more
- Fgg (fibrinogen gamma chain): ISO from CTD; ISO from OMIM; ISO from ClinVar PMID:10870810; 7 more
